tertiary pigment cell
Drosophila melanogaster, Alliance of Genome Resources curated wild-type expression

Interommatidial pigment cell that lies between the vertices of adjacent ommatidia. Except at the margins of the eye, vertices alternate between those with tertiary pigment cells and those with bristles. Vertices at the margins all have tertiary pigment cells. These cells contain the red screening pigment pteridine, as well as ommochrome granules. Together with secondary pigment cells, it secretes the lens between the facets.

Identifier: FBbt:00004233
Parent terms: is a pigment cell; is a interommatidial cell

Genes expressed here (11):
- bbg (big bang): (pharate adult stage P9, immunohistochemistry) PMID:16423565
- cindr (CIN85 and CD2AP related): (pupal stage P7, immunohistochemistry) PMID:18362180; (pupal stage P6, immunohistochemistry) PMID:18362180
- E(spl)m8-HLH (Enhancer of split m8, helix-loop-helix): (pupal stage P6, immunohistochemistry) PMID:16710366
- Fatp1 (Fatty acid transport protein 1): (adult stage, immunohistochemistry) PMID:22844251; (adult stage, in situ reporter) PMID:22844251
- ft (fat): (pupal stage P6, immunohistochemistry) PMID:20110315; (third instar larval stage, immunohistochemistry) PMID:20110315
- gl (glass): (third instar larval stage, immunohistochemistry) PMID:8187644; (P-stage, immunohistochemistry) PMID:8187644
- klu (klumpfuss): (pupal stage, RNA in situ) PMID:15172685
- morgue (modifier of rpr and grim, ubiquitously expressed): (pupal stage, RT-PCR) PMID:12021768
- Psn (Presenilin): (pupal stage P6, immunohistochemistry) PMID:10662508; (pupal stage P7, immunohistochemistry) PMID:10662508
- rst (roughest): (pupal stage, immunohistochemistry) PMID:11324581; (pupal stage, RNA in situ) PMID:7503814
- ttk (tramtrack): (pupal stage, immunohistochemistry) PMID:10224262
